Gene set: NCIH727 LUNG
Species: Homo sapiens
Database: Enrichr library Cancer Cell Line Encyclopedia
Set type: genes highly expressed in a cancer cell line relative to other lines
Resource: https://portals.broadinstitute.org/ccle/home

Genes (215):
F2, RIMBP2, TBX5, MIA2, PDK4, SLC1A7, DIRAS2, AP3B2, FOXA2, FAM201A, MMP13, B3GALT2, KCTD16, ADCY8, KDR, DRD1, ALLC, SST, PTPRN, TM4SF4, CACNA2D1, KRT222, TSPAN11, DCDC1, SACK1E,
DRD2, LINC00261, A1CF, TMEM163, TFF1, L3MBTL4, FZD10-AS1, DUSP13B, NXPH1, B3GAT1-DT, NEUROD1, TRPC6, MTCH2, FAM9B, ANO3, VSIG1, AMER3, CASC15, DOCK6, NHLRC2, GPER1, CRYBA2, UPF1, HABP2, C2CD4A,
ASIC2, LOC100506691, TFF3, POU6F2, SPATA17, LOC100144604, WSCD1, SLC51B, ARHGAP5-AS1, GRIA3, CALY, OPCML, AMBP, HTR2A, EDEM3, SKIL, AKAP7, ASGR2, KIF12, LOC100506860, PLCXD3, RASSF9, AOC1, RIPPLY3, GLYCTK,
VIP, CLRN3, SGK2, B3GALT1, FFAR4, SLC39A5, C1orf210, COL21A1, CHGA, CALCA, CECR7, TMEM178A, GLTPD2, KCNK3, VGF, H2AP, ANKS4B, NEFM, SLC18A1, SERPINA1, TM4SF5, GUCA2B, PIWIL1, DNAJC6, ADCYAP1,
ARID3A, IGF2-AS, RIMKLA, ABCC8, FABP1, PCDHAC2, STIM2, GABRG2, AMN, SYTL5, RAB39A, IHH, TLDC2, NKX2-2, IYD, PSMC3, UPP2, NWD2, NTS, CDHR2, ASCL1, NSG2, TMEM176A, PROC, F5,
ZNF90, RAPGEF4, SIX2, SCN7A, AGTR1, ZG16, KCNH7, SMIM7, PCDHAC1, ROR2, LOC404266, GP2, ZC3HAV1L, MYOM3, RAB30, TMEM141, TTR, ST18, SPINK1, ISX, SLC38A11, B3GALT5-AS1, NRG4, APOBEC1, PCSK1,
COLCA1, PARM1, PAEP, ROM1, PKD1L1, REG4, NPTX2, LOC285419, HOXB8, LINC00460, CHGB, LOC285878, ITLN1, TMEM176B, PRSS1, LOC100130894, RGS1, CLCN4, LINC00589, HOXD9, CLCA1, PCDHA2, RFX6, PRSS3P2, CA9,
B3GNT6, ZNF254, ADAM28, FSD1L, DSCAML1, VIL1, HPN, SCG3, ST6GAL2, RPH3AL, INSM1, ARSL, SLCO1A2, UNC13A, TDRD5, SCN3B, KCNK10, LRATD1, CATSPER1, PHYHIPL, CAPN13, KLHL3, SYT7, CAPN8, LOC145837,
RGS7, SERPINA10, RASSF10, PCDHA9, GOLGA7B, BPIFB2, DIP2C-AS1, WDR24, FZD10, FAM174B, EED, LOC146336, SYT13, LOC554201, PHEX
